Organism: Homo sapiens
Source: DisGeNET, all sources
Class: Disease or Syndrome

Score below 0.1, mostly text-mined (40):
APOE, TRPM2, VEGFA, NLRP3, APP, AVP, CSF1R, EDN1, GABPA, HGF, NRG1, HIF1A, HMGB1, LEPR, MT2A, MTNR1B, NFE2L2, NOTCH3, PIK3CA, PIK3CB, PIK3CD, PIK3CG, PTEN, PTGS2, S100B,
CCL2, SNCA, TNF, NR1H2, APLN, GLP2R, BACE1, CNTNAP2, RNF213, NGB, NBEAL1, TMPRSS6, MIR181C, MIR96, MIR501

Disease: Cerebral hypoperfusion
UMLS: C1695782
